Organism: Homo sapiens
Source: MSigDB 2026.2.Hs, WikiPathways

Members (38):
MIR200A, MIR148B, COL6A2, COL4A2, COL5A3, MIR30B, LAMA4, MIR30C2, SDC2, ITGB5, THBS2, COL5A1, MIR200C, MIR92A2, FN1, MIR200B, COL5A2, MIR30D, COL3A1, MIR548AA1, COL1A2, COL6A3, ITGA11, MIR429, LAMC1,
MIR548AA2, ITGB6, ITGA1, COL6A1, MIR141, LAMB2, MIR25, COL4A1, MIR30C1, MIR589, MIR532, THBS1, TNXB

Set: WP_MIRNA_TARGETS_IN_ECM_AND_MEMBRANE_RECEPTORS
miRNA targets in ECM and membrane receptors
Exact source: WP2911
